positive regulation of natural killer cell mediated immune response to tumor cell
Macaca mulatta, Gene Ontology annotations

Any process that activates or increases the frequency, rate, or extent of natural killer cell mediated immune response to a tumor cell.

Identifier: GO:0002857
Synonyms: up regulation of natural killer cell mediated immune response to tumor cell; up-regulation of natural killer cell mediated immune response to tumor cell; upregulation of natural killer cell mediated immune response to tumor cell
Parent terms: is a positive regulation of natural killer cell mediated immunity; is a positive regulation of immune response to tumor cell; is a regulation of natural killer cell mediated immune response to tumor cell
Regulates: positively regulates natural killer cell mediated immune response to tumor cell
Child terms with annotated genes: positive regulation of natural killer cell mediated cytotoxicity directed against tumor cell target (7)
Aspect: biological process
Evidence codes: IEA electronic annotation

Genes annotated directly (1):
- CD160 (CD160 molecule): involved in, IEA

Further genes annotated to more specific terms (7):
IL12B, LOC714190, PVR, IL12A, CD226, NECTIN2, CRTAM
